Eps8 gene family (EPS8)
Drosophila melanogaster, FlyBase gene groups

Identifier: FBgg0001873

Members (2):
- CG8907 (uncharacterized protein)
- aru (arouser)
